Regulator: Trim28 (tripartite motif-containing 28)
Organism: Mus musculus
Source: RegNetwork

Targets (33):
Impdh2 Aire Lmna Zfp68 Prpf8 Zfp661 L3mbtl2 Ywhae Trim24 Rpgrip1l Zfp53 Cbx5 Trim28 Setdb1 Ppm1g Dnmt1 Parp1 Iqcb1 Zfp354a Vezf1 Nanog Cbx3 Cbx1 Sertad1 Myb
Nr0b1 Chaf1a Eftud2 Srrt Socs1 Zfp42 Cpsf1 Trim33
